microRNA set: tRNA nucleoside ribose methylation (GO:0002128)
Species: Homo sapiens
Database: miEAA, GO Annotations indirect mature

microRNAs (3):
- hsa-let-7e-5p
- hsa-miR-505-3p
- hsa-miR-106b-5p
